Gene-disease associations from all sources, text mining included, DisGeNET
Organism: Homo sapiens

Ovarian Thecoma: DICER1, FOXL2, SLC2A5, SMUG1
Ovarian Transitional Cell Carcinoma: ESR1
Ovarian cancer, disseminated: MUC1, SLPI
Ovarian epithelial cancer stage II: MAPK10, ATG9A, MIR29B1, MIR29B2
Ovarian fibrosis: DPP4
Ovarian germ cell tumour mixed: KIT, MAPK1
Ovarian gynandroblastoma: DICER1
Overactive Detrusor: ADCYAP1, EDN1, NGF, TRPA1, CRP
Overanxious disorder: ACE
Overdose of cocaine: GRIK1
Overjet, Dental: ATRX, SNAI1, NR1I2, JTB
Overproduction of growth hormone: IGF1, GH1
Overriding structures: DCAF8, TRIM63
Overt Primary Myelofibrosis: CALR, GATA1
Overtubulated long bones: ATP6V1B2, KCNH1, LMNA, ZMPSTE24
Ovoid thoracolumbar vertebrae: GNS, NAGLU, SGSH, HGSNAT
Oxalate crystalluria: AGXT, SLC7A13
Ozena (disorder): EDA, NT5E, HAND2, GJB6
P mitrale (finding): GYS1, MYL3, SCN1B
P pulmonale by EKG (finding): NOTCH1
P-Selectin Measurement: SELP
PACHYONYCHIA CONGENITA 4: KRT6B
PAGET DISEASE OF BONE 2, EARLY-ONSET: TNFRSF11A, SQSTM1
PAGET DISEASE OF BONE 3: SQSTM1, MRNIP
PAGET DISEASE OF BONE 6: ZNF687
PALMOPLANTAR CARCINOMA, MULTIPLE SELF-HEALING: NLRP1
PALMOPLANTAR HYPERKERATOSIS WITH SQUAMOUS CELL CARCINOMA OF SKIN AND 46,XX SEX REVERSAL: RSPO1
PALMOPLANTAR KERATODERMA AND CONGENITAL ALOPECIA 1: GJA1
PALMOPLANTAR KERATODERMA AND WOOLLY HAIR: KANK2, DSC2, DSP
PALMOPLANTAR KERATODERMA, EPIDERMOLYTIC, WITH KNUCKLE PADS (disorder): KRT9
PALMOPLANTAR KERATODERMA, MUTILATING, WITH PERIORIFICIAL KERATOTIC PLAQUES, X-LINKED: MBTPS2
PALMOPLANTAR KERATODERMA, NONEPIDERMOLYTIC, FOCAL 1: KRT16, KRT6C
PALMOPLANTAR KERATODERMA, NONEPIDERMOLYTIC, FOCAL 2: TRPV3
PALMOPLANTAR KERATODERMA, NONEPIDERMOLYTIC, FOCAL OR DIFFUSE: KRT6C
PANCREAS EXOCRINE: REG3A
PANCREATIC AGENESIS 1: PDX1
PANCREATIC AGENESIS AND CONGENITAL HEART DEFECTS: GATA6
PANCREATIC AND CEREBELLAR AGENESIS: PTF1A, NDRG1
PANCREATIC CANCER, SUSCEPTIBILITY TO: BRCA1
PANCREATIC CANCER, SUSCEPTIBILITY TO, 1: PALLD, CBR4
